Relations of Homo sapiens SMAP1 in curated interaction databases, through Pathway Commons

SMAP1 interacts with AAR2 (BioGRID) [PMID 28515276]; AIPL1 (IntAct/BioGRID) [PMID 32296183]; ALK (IntAct/BioGRID) [PMID 35384245]; APP (BioGRID) [PMID 21832049]; ARF3 (BioGRID) [PMID 35844135]; ARF6 (BioGRID) [PMID 15659652]; ATG9A (BioGRID) [PMID 34369648]; BAG2 (BioGRID) [PMID 33961781]; BRF2 (BioGRID) [PMID 17353931]; CLTA (BioGRID) [PMID 34079125]; CLTB (BioGRID) [PMID 34079125]; CLTC (BioGRID) [PMID 15659652]; CRX (IntAct/BioGRID) [PMID 32296183]; DCAF15 (BioGRID) [PMID 31452512]; E2F4 (BioGRID) [PMID 35253629]; EFTUD2 (BioGRID) [PMID 28515276]; EGFR (IntAct/BioGRID) [PMID 35384245]; ENG (IntAct) [PMID 31540324]; FGFR1 (IntAct/BioGRID) [PMID 35384245]; FGFR4 (IntAct/BioGRID) [PMID 35384245]; HSPA1A (BioGRID) [PMID 32687490, 33961781]; HSPA1B (BioGRID) [PMID 32687490, 33961781]; HSPA1L (BioGRID) [PMID 26186194]; HSPA7 (BioGRID) [PMID 32687490, 33961781]; JUN (IntAct) [PMID 25609649].
SMAP1 interacts with KLHL18 (IntAct/BioGRID) [PMID 26186194, 28514442]; LRRK2 (IntAct) [PMID 24725412]; MAPT (IntAct) [PMID 35063084]; MICU2 (IntAct/BioGRID) [PMID 26186194, 28514442, 33961781]; NFYC (IntAct/BioGRID) [PMID 32296183]; NPW (BioGRID) [PMID 33961781]; NTAQ1 (IntAct/BioGRID) [PMID 32296183]; PFDN5 (IntAct/BioGRID) [PMID 32296183]; PHGDH (BioGRID) [PMID 35831314]; PHLDA3 (BioGRID) [PMID 17353931]; PIH1D1 (BioGRID) [PMID 28515276]; PLEKHA4 (BioGRID) [PMID 31091453]; PML (BioGRID) [PMID 34795231]; PRKN (BioGRID) [PMID 35256949]; PRR20A (BioGRID) [PMID 32296183]; PRR20B (BioGRID) [PMID 32296183]; PRR20C (BioGRID) [PMID 32296183]; PRR20D (IntAct/BioGRID) [PMID 32296183]; PRR20E (BioGRID) [PMID 32296183]; PTP4A3 (BioGRID) [PMID 17353931]; QRICH1 (IntAct/BioGRID) [PMID 32296183]; RAB25 (BioGRID) [PMID 37232246]; RAB5A (BioGRID) [PMID 34079125]; RAP1B (BioGRID) [PMID 35831314]; RBPMS (IntAct/BioGRID) [PMID 32296183].
SMAP1 interacts with ROR2 (IntAct/BioGRID) [PMID 35384245]; SLC16A11 (IntAct) [PMID 28666119]; SMAP2 (IntAct/BioGRID) [PMID 29395067, 32296183]; SMURF2 (BIND/HPRD) [PMID 15761153]; SNX27 (BioGRID) [PMID 34315543]; STX6 (BioGRID) [PMID 34079125]; TRIM67 (BioGRID) [PMID 36215168]; UBQLN2 (BioGRID) [PMID 33277362]; WRAP73 (BioGRID) [PMID 17353931]; WWP2 (BioGRID) [PMID 31048545]; XPO1 (BioGRID) [PMID 26673895]; ZNF829 (BioGRID) [PMID 33961781].